Set: aplasia/hypoplasia of the thymus
Species: Homo sapiens
Database: Harmonizome dataset HPO Gene-Disease Associations
Description: Absence or underdevelopment of the thymus. (Human Phenotype Ontology, HP_0010515)
Link: http://compbio.charite.de/hpoweb/showterm?id=HP:0010515
Set type: phenotype
Association: gene-phenotype associations by mapping disease genes to disease phenotypes
Measurement: association by data aggregation

Genes (29):
- ABCD3 (ATP binding cassette subfamily D member 3)
- ADA (adenosine deaminase)
- AK2 (adenylate kinase 2)
- ANTXR2 (ANTXR cell adhesion molecule 2)
- ARVCF (ARVCF delta catenin family member)
- ATM (ATM serine/threonine kinase)
- CHD7 (chromodomain helicase DNA binding protein 7)
- COMT (catechol-O-methyltransferase)
- DCLRE1C (DNA cross-link repair 1C)
- FAM111A (FAM111 trypsin like peptidase A)
- G6PC3 (glucose-6-phosphatase catalytic subunit 3)
- GP1BB (glycoprotein Ib platelet subunit beta)
- HIRA (histone cell cycle regulator)
- IL2RG (interleukin 2 receptor subunit gamma)
- NBN (nibrin)
- NDE1 (nudE neurodevelopment protein 1)
- PEX5 (peroxisomal biogenesis factor 5)
- POLR1C (RNA polymerase I and III subunit C)
- POLR1D (RNA polymerase I and III subunit D)
- RAG1 (recombination activating 1)
- RAG2 (recombination activating 2)
- SEMA3E (semaphorin 3E)
- TBX1 (T-box transcription factor 1)
- TCOF1 (treacle ribosome biogenesis factor 1)
- TP63 (tumor protein p63)
- TTC7A (tetratricopeptide repeat domain 7A)
- UFD1 (ubiquitin recognition factor in ER associated degradation 1)
- WAS (WASP actin nucleation promoting factor)
- WIPF1 (WAS/WASL interacting protein family member 1)
